microRNA set: Dhx36
Species: Mus musculus
Database: miEAA, miRTarBase mature

microRNAs (1):
- mmu-miR-17-5p
